# Papola (poly (A) polymerase alpha)

Organism: Mus musculus
Source: RegNetwork

Targets (5):
- Pabpn1 (poly(A) binding protein, nuclear 1)
- Nudt21 (nudix hydrolase 21)
- Fip1l1 (factor interacting with PAPOLA and CPSF1)
- Cpsf1 (cleavage and polyadenylation specific factor 1)
- Pabpn1l (poly(A)binding protein nuclear 1-like)
